# PBX4 (PBX homeobox 4)

Organism: Homo sapiens
Source: ChEA3 tissue library, hematopoietic
Content: genes co-expressed with the factor in samples of this tissue

Co-expressed genes (300):
AC002486.3 RP11-144M17.1 WNT1 RP11-700F16.2 PLET1 RP11-1008M1.1 RANP8 MANEAL CD274 SLC15A5 KB-1396H2.2 YWHAEP4 CYCSP49 BRDTP1 MTCO1P48 ARMC7 C1QTNF12 RP11-874G11.1 CYP4X1 REG4 NFKB2 PTCHD3P2 MT1XP1 SELP ZNF726
RP1-169K13.3 PIM3 MTX2 PLEKHM2 FMNL1 HLA-B RP11-548K23.11 DUSP8 TRAF1 RP11-168A11.4 CCR7 SPATA8 SQSTM1 CYTH1 KDM6B FBRS USP36 HLA-C PFKFB3 PTK7 ADORA2A THBS1 MSC CDC45 RAPGEF1
SLC35E1P1 AC104058.1 CSNK1D SPOCK2 PTPN1 SLC20A1P3 CXCL8 HLA-A CD83 RPA4 GS1-531I17.3 ARL8A CCL19 COMTD1 RARA COXFA4L3 POM121 REXO1 ATXN7L3 IDO1 FOSL2 FABP5P15 SERPINB7 TNFAIP3 WDR86
NAB2 CTB-180A7.8 EBI3 GALNT14 IL4I1 TRBV7-6 ALG2 TRH RP11-514O12.4 RALGDS INSM1 RELB C1orf159 CD7 BTG1 GADD45G ARHGAP11B ARID5A CIC TRAJ42 FURIN ABHD17A CRLF2 ELF4 DNAJC1
CXCL5 TAMALIN LAMP3 ITPRID2 MAOA HLA-E BIRC3 PHF1 DPY19L2P5 CCDC188 ADAM8 ANKRD34C HHEX ADAMTS7P1 CFB SLC26A9 LAD1 RP1-281H8.3 MYL12BP1 DCAF15 RELA MAPK8IP3 OR1D2 TAP1 EHD1
IL10RA RAMP1 E2F6P4 ERF ASTL H2AZP1 CXCL16 MMP7 GABARAPL1 PPAN-P2RY11 RAB35 TNIP1 RP11-232D9.1 SBNO2 RSL24D1P3 TGFB1 MAPK7 CYTIP TMEM259 NAPRT HPCAL4 PPIAP6 AF165138.7 E4F1 CEBPB
TMSB4X ZFP36L1 RP3-405J10.5 MMP12 WDR45B TREX2 AC073069.2 RIN3 SKI PIK3IP1 ZC3H12A SERPINB2 ICOS FTH1 SYNGR2 RP11-666O2.4 STAT3 ANXA6 MYO9B CCL22 SAMSN1 GATA1 PER1 CSRNP1 OR2A15P
CTC-507E12.1 RPL36AP29 GRK2 ARHGAP30 HLA-W RP11-175G14.2 ATXN1L ZBED2 AC067945.3 ARHGEF17 DLST TXNIP JUNB ANAPC2 TMEM150A UBC UBALD1 EEIG1 CLPTM1 TRAF4 PPP2R2D PPP1R16B CBR3 HCG4P5 NR4A3
CCL7 RAB5C DBH MYO1G UBD ZNF598 H1-10 SRC GCGR MTND4P13 XXBAC-BPG246D15.9 AMDHD2 GTPBP1 SLC6A6 HELZ2 MKNK2 ISY1-RAB43 DOT1L FBXW5 LIMD2 CSNK1G2 CD80 CHMP4B CDK16 RAB8B
HGS PNPLA2 PLEC CYRIA NFKBIA EMD MAPKAPK2 SART3 TSPYL2 RASA3 OR4K13 CDC37 EIF4H FZR1 EWSR1 HMG20B NDRG1 PIEZO2 RP11-384K6.6 CEP131 OCLN GRINA NFKB1 KB-1562D12.3 RALY
CLASRP ATG9A DNMT1 RUVBL1 MYRF ABHD12 TNFRSF1B ZMIZ2 TUBB6 REEP4 UPP1 ANKRD35 STYK1 AGGF1P9 IZUMO4 TNFRSF18 CXCL1 ATP2B1 RNF166 CLEC1B ARC ARHGDIA ETV3L RPL23AP30 MAST2
BRD2 HAPLN3 HSF1 PPP1R15A ARHGAP45 BCL3 ATP6AP1 RP11-343C2.11 CXCL13 LENG8 LSP1 ARHGEF2 NINJ1 UBAP1 SNTA1 RP11-336N8.2 IRF1 RUNX1T1 DDX39B KLF13 GJB2 TCIRG1 UBE2D3P2 SLC75A1 ZYX
